microRNA set: GO0045739 positive regulation of dna repair
Species: Homo sapiens
Database: miEAA, miRWalk GO mature

microRNAs (72):
- hsa-let-7c-5p
- hsa-miR-21-5p
- hsa-miR-128-3p
- hsa-miR-30a-5p
- hsa-miR-15a-5p
- hsa-let-7d-5p
- hsa-miR-99a-5p
- hsa-miR-181d-5p
- hsa-miR-542-5p
- hsa-miR-16-5p
- hsa-miR-744-5p
- hsa-miR-1-3p
- hsa-miR-449b-5p
- hsa-miR-133a-3p
- hsa-miR-92a-3p
- hsa-miR-212-3p
- hsa-miR-301b-3p
- hsa-miR-449a
- hsa-let-7b-5p
- hsa-miR-186-5p
- hsa-miR-34a-5p
- hsa-miR-93-3p
- hsa-miR-33a-5p
- hsa-miR-877-5p
- hsa-miR-505-3p
- hsa-miR-521
- hsa-miR-124-3p
- hsa-miR-27a-3p
- hsa-miR-7-5p
- hsa-miR-562
- hsa-miR-216a-5p
- hsa-miR-26b-5p
- hsa-miR-221-3p
- hsa-miR-484
- hsa-miR-181a-5p
- hsa-miR-361-5p
- hsa-miR-331-3p
- hsa-miR-138-5p
- hsa-miR-335-5p
- hsa-miR-935
- hsa-miR-100-5p
- hsa-miR-155-5p
- hsa-miR-215-5p
- hsa-miR-181c-5p
- hsa-let-7a-5p
- hsa-miR-328-3p
- hsa-miR-99b-3p
- hsa-miR-183-5p
- hsa-miR-652-3p
- hsa-miR-17-5p
- hsa-miR-30b-5p
- hsa-miR-24-3p
- hsa-miR-423-5p
- hsa-miR-133b
- hsa-miR-199a-5p
- hsa-miR-107
- hsa-miR-217-5p
- hsa-miR-505-5p
- hsa-miR-192-5p
- hsa-miR-193b-3p
- hsa-miR-9-5p
- hsa-miR-149-5p
- hsa-miR-320a-3p
- hsa-miR-132-3p
- hsa-miR-92b-3p
- hsa-miR-185-5p
- hsa-miR-125b-5p
- hsa-miR-877-3p
- hsa-miR-96-5p
- hsa-miR-148b-3p
- hsa-miR-146a-5p
- hsa-miR-181b-5p
